Compound: PD233952
Species: Homo sapiens
Database: Probes & Drugs

Targets (4):
- TP53 (tumor protein p53): biochemical pActivity 4.9
- POLB (DNA polymerase beta): biochemical pActivity 4.4
- TGR: biochemical pActivity 4.25
- MAPT (microtubule associated protein tau): biochemical pActivity 4.72
